Organism: Pseudomonas aeruginosa PAO1
Source: iModulonDB, dataset precise411
Method: independent component analysis of an RNA expression compendium
Expression variance explained: 0.18%

Member genes:
- PA0507: acyl-CoA dehydrogenase [Lipid transport and metabolism]
- PA0839: transcriptional regulator [Transcription]
- PA0840: oxidoreductase [Energy production and conversion]
- PA1648: oxidoreductase [Function unknown]
- PA1649: short-chain dehydrogenase [Lipid transport and metabolism]
- PA1828: short-chain dehydrogenase [Lipid transport and metabolism]
- PA2550: acyl-CoA dehydrogenase [Lipid transport and metabolism]
- PA3277: short-chain dehydrogenase [Lipid transport and metabolism]
- PA3420: transcriptional regulator [Transcription]
- PA3427: short-chain dehydrogenase [Lipid transport and metabolism]
- PA3454: acyl-CoA thiolase [Lipid transport and metabolism]
- PA3534: oxidoreductase [Energy production and conversion]
- PA4654: major facilitator superfamily transporter [Carbohydrate transport and metabolism]
- PA5020: acyl-CoA dehydrogenase [Lipid transport and metabolism]

iModulon: Uncharacterized-1 iModulon
Category: Uncharacterized
